Transcription factor: TWIST2 (twist family bHLH transcription factor 2)
Species: Homo sapiens
Database: ChEA3 tissue library, lymphatic
Content: genes co-expressed with the factor in samples of this tissue

Co-expressed genes (300):
SNAI1, CALB2, HAS1, GFPT2, ADAMTS4, LEP, IGKV1OR10-1, C2orf66, HTRA3, CD248, BARX1, TIMP4, MEDAG, HAS2, TRARG1, LIPE, C16orf89, IGHV3OR15-7, AQP7P5, PLAAT5, CBLN4, AQP7P4, MMP19, OSR1, PLIN4,
TNMD, AQP7, STEAP4, PLIN1, IGHV3-65, FAM43B, ECRG4, PCOLCE2, CRISPLD2, F13A1, CLMP, LMNA, CXCL14, FBLN2, VEGFC, ABL1, FOSL1, AVPR1A, LPL, NR4A3, IGHV1-45, CCDC80, PLAT, SLC7A10, PHLDB1,
C1QTNF1, CILP, HEYL, PENK, ADAMTS3, C11orf96, SPSB1, RUSC2, IGHV1-68, CILP2, COL6A1, PMP22, CDC42EP2, PDLIM4, ARC, PRRX2, PI16, ISLR, ERRFI1, CDR2L, TPPP3, SOCS3, HSPB7, RP11-295P22.2, RP11-407P15.2,
MAP3K6, TRIB1, FSTL1, CBARP, CNRIP1, TEX26, COL6A2, CRYAB, ITIH5, MPP3, NCS1, RNASE1, THRSP, EMP1, PLTP, MAT2A, FAM180A, SLIT3, PLPP3, MYC, SH3PXD2B, AOC3, CHST3, ARHGEF15, SRPX,
MRAS, CCN1, C11orf91, SYNPO, SPRY4, RP5-1052I5.2, ABLIM3, APCDD1L, DEPP1, NUMBL, BOC, ATP1B3, NFIX, FSTL3, SOD3, FGFR1, YWHAG, THBS4, CTSLP8, HEPN1, IGHV3-49, SOX8, IGHV3-63, SPRY1, ADM,
UBTD2, RP11-812E19.14, FAM89A, CSRNP2, C17orf58, SLC19A2, SMIM3, PODN, EFEMP2, RRAS, MITF, AQP1, PLEKHA4, WI2-1896O14.1, IGHV3OR16-9, TIMP2, MFAP5, OLFML3, C1QTNF4, GADD45A, PID1, EPB41L3, RAB13, MEIS3P1, SPRED1,
SCARA5, PPP2CB, PRICKLE2, BCL2L2, SMOC2, IGFBP5, ASPNAT, CCDC3, PI4K2A, DDR2, TGFB1I1, TLNRD1, SERPINE2, BOD1, CRTAP, MARVELD1, CYGB, EBF2, HDC, GPR156, PEA15, SLCO2A1, ZNF385D, SCN4B, PLAGL1,
IGHV1-24, JAM2, SFRP2, FIBCD1, PHF13, STX12, NLGN2, GPR3, GPD1, PARVA, NBL1, HMOX1, ITGA7, ID4, THY1, IGKV1OR9-1, MMP28, PPP1R1A, F3, CAVIN1, EN1, ITGB5, IGHV7-56, ASPH, RCAN1,
CIDEA, RP11-116B13.1, EGR1, VEGFB, RNF19B, IGFBP6, IGHV1-2, SNAI2, RND3, TACR1, SAMD4A, ADAMTS15, CERCAM, NFE2L2, AC009286.1, CPXM2, NR4A1, CST3, C1R, IGHV1OR15-4, RP11-361C13.1, UAP1, TUBB2A, RGS7BP, PRRT4,
PPRC1, FERMT2, ADAMTS1, DZIP1, FHL1, MT1A, HSPB8, JAM3, ZYX, PLAU, KCTD10, CHSY1, NGF, ANKRD30BP1, DDAH2, LTBP3, KIRREL1, TLCD3A, ARPIN, LRRC17, SVEP1, PRKAR2B, TPBG, IGKV1-13, PDLIM1,
MFAP4, A3GALT2, CNOT12, CDC42EP4, FBLN1, RP11-989E6.13, TEAD1, PTGIS, ADAMTSL1, MAPK7, EGR3, SORBS1, MEIS3, PANX1, CYBRD1, TGFB3, CFD, SEPTIN10, PNPLA2, WLS, DPY19L2P3, SLC19A3, FAM9A, MXRA8, GGN,
LGI2, PDLIM7, PITX3, PHLDB2, GNA11, SFRP1, PLA2G5, ZCCHC24, HNMT, HOXC8, DPY19L2P5, TRPC1, CREG1, AC013461.1, S100A3, CABCOCO1, FOSL2, SRF, LHX6, KLF16, TMEM132C, ESAM, HMGCLL1, THBD, LHFPL6
